PMC3159046__F6
Homo sapiens, Harmonizome dataset PFOCR Pathway Figure Associations 2024

Binge cocaine administration in adolescent rats affects amygdalar gene expression patterns and alters anxiety-related behavior in adulthood (Pathway Figure Optical Character Recognition, )

Study: PMC3159046
Link: https://pfocr.wikipathways.org/figures/PMC3159046__F6.html
Set type: pathway
Association: protein-pathway associations extracted from figures in published literature
Measurement: association by literature curation

Genes (14):
CREBBP GSK3B TGFBR1 CDH8 CDH13 DAAM1 BMPR2 FZD7 CTNNB1 CDH3 TGFBR2 PCDH17 WNT7A NFATC4
